Gene list: Atherogenesis
Species: Homo sapiens
Database: Harmonizome dataset DisGeNET Gene-Phenotype Associations
Link: https://www.disgenet.org/browser/0/1/0/C1563937
Set type: phenotype
Association: gene-phenotype associations curated from genetic association studies
Measurement: genetic association by data aggregation from genome-wide association and other genetic association studies

Genes (59):
ABCA1, ABCG5, ADIPOQ, AGER, AGT, AHR, ALOX15, ALOX5, ALOX5AP, APOA4, APOE, BCL3, CCL2, CCL3, CCL4, CELA2A, CETP, CNR2, CRP, CYBA, CYP27A1, ESR1, FASLG, GSTM1, HP,
HRH1, HSPA1B, ICAM1, IFNG, IGF2, IL6, LDLR, LPA, LTA4H, MMP1, NECTIN2, NOS2, NOS3, NPC1, NR1H4, PARP1, PLA2G2A, PLAT, PON1, PPARG, PTGS2, SERPINE1, SIRT1, SOCS3, SOD1,
SOD2, STAT3, TLR4, TNF, TRIM28, TRPV1, TTPA, VCAM1, VEGFA
